# regulation of skeletal muscle acetylcholine-gated channel clustering

Organism: Mus musculus
Source: Gene Ontology annotations
Aspect: biological process
Evidence codes: IDA direct assay; IEA electronic annotation; IGI genetic interaction

Any process that modulates the frequency, rate or extent of skeletal muscle acetylcholine-gated channel clustering.

Genes annotated directly (4):
- Sorbs1 (sorbin and SH3 domain containing 1): acts upstream of or within, IGI with Crkl PMID:26527617; IGI with Sorbs2 PMID:26527617 | involved in, IEA
- Fzd9 (frizzled class receptor 9): involved in, IDA PMID:24860427
- Crkl (Crk like proto-oncogene, adaptor protein): acts upstream of or within, IGI with Sorbs2 PMID:26527617; IGI with Sorbs1 PMID:26527617
- Sorbs2 (sorbin and SH3 domain containing 2): acts upstream of or within, IGI with Crkl PMID:26527617; IGI with Sorbs1 PMID:26527617 | involved in, IEA

Further genes annotated to more specific terms (9):
Agrn Dag1 Lama1 Lamb1 Lamc1 Lrp4 Mesd Musk Ptn

Identifier: GO:1904393
Synonyms: regulation of skeletal muscle AChR clustering; regulation of skeletal muscle nicotinic acetylcholine receptor clustering
Parent terms: is a regulation of receptor clustering
Regulates: regulates skeletal muscle acetylcholine-gated channel clustering
Child terms with annotated genes: negative regulation of skeletal muscle acetylcholine-gated channel clustering (1); positive regulation of skeletal muscle acetylcholine-gated channel clustering (9)
